Organism: Homo sapiens
Source: Harmonizome dataset COSMIC Cell Line Gene CNV Profiles
Set type: cell line
Association: gene-cell line associations by copy number variation of gene across cell lines
Measurement: copy number variation by microarray

High copy number (54):
GK2 ANTXR2 PCAT4 TMEM165 SRD5A3 KDR SRD5A3-AS1 CLOCK SNORA26 DANCR RASL11B ERVMER34-1 MIR4449 LINC01618 FIP1L1 SGCB LNX1 LNX1-AS1 LRRC66 LNX1-AS2 USP46 SPATA18 KIT SCFD2 GSX2
RPL21P44 LOC100130673 CHIC2 RP9P LSM5 ZNRF2P1 MIR550A2 PDE1C KBTBD2 PDGFRA MIR550B2 DPY19L1P2 OPA1 OPA1-AS1 ATP13A5 ATP13A4 PLAAT1 MGC2889 LRRC4C FKBP9 NT5C3A BBS9 RP9 DPY19L1P1 AVL9
TPRG1 MB21D2 LPP FGF12

Low copy number (7):
SNORC, GIGYF2, NGEF, FAF1, CDKN2C, CFHR3, CFHR1

Gene list: BECKER
